# MSpppppa

Organism: Caenorhabditis elegans
Source: Alliance of Genome Resources curated wild-type expression

Embryonic cell of pedigree MSpppppa.

Genes expressed here (3):
- egl-18 (Putative transcription factor egl-18): (Nematoda Life Stage, in situ reporter) PMID:11532911
- hlh-1 (Myoblast determination protein 1 homolog): (Nematoda Life Stage, immunohistochemistry) PMID:2175254
- elt-6 (Transcription factor elt-6): (Nematoda Life Stage, in situ reporter) PMID:11532911

Identifier: WBbt:0006261
Parent terms: is a body wall muscle cell from MS lineage; is a embryonic cell; is a DMR muscle
